Adenylate kinase/UMP-CMP kinase
Homo sapiens, Harmonizome dataset InterPro Predicted Protein Domain Annotations

Link: https://www.ebi.ac.uk/interpro/entry/IPR000850
Set type: protein domain
Association: protein-protein domain associations by sequence similarity to domain signatures
Measurement: association by computational motif search

Genes (9):
- AK3 (adenylate kinase 3)
- AK2 (adenylate kinase 2)
- CMPK1 (cytidine/uridine monophosphate kinase 1)
- AK9 (adenylate kinase 9)
- AK5 (adenylate kinase 5)
- AK8 (adenylate kinase 8)
- AK1 (adenylate kinase 1)
- AK7 (adenylate kinase 7)
- LOC100507855
